Gene set: hsa-miR-1253
Species: Homo sapiens
Database: Harmonizome dataset TargetScan Predicted Nonconserved microRNA Targets
Description: microRNA 1253. microRNAs (miRNAs) are short (20-24 nt) non-coding RNAs that are involved in post-transcriptional regulation of gene expression in multicellular organisms by affecting both the stability and translation of mRNAs. miRNAs are transcribed by RNA polymerase II as part of capped and polyadenylated primary transcripts (pri-miRNAs) that can be either protein-coding or non-coding. The primary transcript is cleaved by the Drosha ribonuclease III enzyme to produce an approximately 70-nt stem-loop precursor miRNA (pre-miRNA), which is further cleaved by the cytoplasmic Dicer ribonuclease to generate the mature miRNA and antisense miRNA star (miRNA*) products. The mature miRNA is incorporated into a RNA-induced silencing complex (RISC), which recognizes target mRNAs through imperfect base pairing with the miRNA and most commonly results in translational inhibition or destabilization of the target mRNA. The RefSeq represents the predicted microRNA stem-loop. [provided by RefSeq, Sep 2009] (NCBI Entrez Gene Database, 100302208)
Link: http://www.targetscan.org/cgi-bin/targetscan/vert_70/targetscan.cgi?mirg=hsa-miR-1253
Set type: microRNA
Association: target gene-microRNA associations predicted using nonconserved miRNA seed sequences
Measurement: association by computational motif search

Genes (657):
FGL1 EGFL6 GPR82 FGF7 MAPKAPK2 FAM47E ZFP91 POLG INTS9 CBLIF ADGRL4 TOPBP1 EEF1AKMT3 FCRL4 DTNBP1 RPTN GSTA2 NCOA6 OCLN ERAP1 PGM2L1 UNC45B OGFOD1 HORMAD1 ANXA3
TCF24 TSEN2 ENDOV EIF4A3 HYDIN UGT2A3 DEPDC1 COX11 EPRS1 RAD51AP1 SERPINB13 DTX3L GRIN2C RBBP4 PPP1CC ZNF175 HSF2 NHSL1 ANAPC13 TMEM67 PGM2 ELF5 DMRT2 LOC643802 FRG2
KRT6B CXCR1 LVRN OLAH THEM4 ARL16 ARHGEF38 UBR7 ARHGAP12 LYRM9 FAM180B BLVRA MTPAP M6PR MRPS2 UCHL5 FRG2C GPC6 ANO8 IQCH CNDP2 SGCB IQCJ RNF168 NOL8
BHMT2 PHB1 SPRR2E SPRR2B HLA-DPA1 NUDT15 CLEC1A HELZ2 VPS13A SNX4 RAB3D SMARCC1 DHRS1 HDHD2 KRTAP4-9 ATE1 FAM185A SPIRE2 CCP110 WASF2 PIKFYVE GP6 PFKM ITK ACTA1
ENSA SPATA6 AMZ2 ABL2 MMP20 TASP1 ACTC1 PIP4P2 FGF14 CORIN C17orf75 UBE2E3 CABLES1 SPRR2F POLR1B SPRR2A SPC25 ADGRE1 TMPRSS13 MSS51 TMSB15A UNK LOC100130705 PAX7 PPIP5K2
PLPPR1 LCOR CA7 POFUT2 CRPPA CCNB2 CLIC6 ZNF507 IFI27L1 TM6SF1 MTHFSD CDX1 MMP9 PEX5 FNDC5 CD8B FBXL7 FCAR PRKAA1 LIG3 MYO1E SLC18A1 ADD2 RAB29 FSHB
LGSN PIM1 RBPJL CAPRIN1 SLC1A7 HOXA1 SLC12A1 RUBCNL PDE4B ACP3 RHBDL3 RIC1 NDUFB11 AK9 NOAZFP SCPEP1 DTWD1 CYP2U1 FBN2 DSCR4 TAS2R13 POLG2 SIAH3 RALBP1 EFHD1
GPX5 LTK BLTP3A XRN1 CENPN KCTD12 ACSL1 CNTNAP3B TOP2A MAP6D1 TMEM185A GPD1 KAT6A EPOR GRIP1 IGSF11 EPN3 SACK1A NDUFAF4 HLA-DOA SPRR2D LYPLA1 UPP2 ARL8B RASD1
HTR2C CCT3 ADNP NAAA NLRC3 PTTG1IP SCD FYCO1 SVBP RALGAPA2 DRAM2 FHL3 CXCR6 UBE2B ZNRF2 LIPG MDM2 ZNF558 GLYATL1 FAM131A DMRTA2 ZSCAN23 DUSP14 SAMD7 RBM44
PKD2 SRD5A2 IDH1 FSD1L AMDHD1 ULBP2 TAB2 FAM81A ING3 KIF15 LDHAL6A KIF5A AGPS CXCL6 TSC22D1 FCRL2 TEDDM1 BORCS7 GABRE ADCY9 LRFN1 C16orf95 RAB3B THUMPD2 CDSN
SCN7A LYRM2 BMP8A ZNF81 C1QTNF3 MRO ADAM30 CCDC144A SVIP NEU3 SLC24A4 SLAMF8 OXCT1 LRRC57 ECT2 RELA RAD50 ABHD17B MSX2 ZBTB2 RRAGD CYP7A1 RRAGB MED19 FEM1C
RBP1 DERL3 DEGS1 INSYN2A APH1B GIPC2 ADCY10 OIP5 SLC7A6 TMEM125 CALM3 ERLIN2 GLDN CAPN5 VPS11 SECISBP2 FERRY3 SMCO4 SLC25A42 NDUFB3 AKAP11 ANLN PPM1N TTBK2 TM4SF4
SLF1 MMD CSRP1 H3C6 CCNY MPPED2 COG6 PNP SYNJ2 OXNAD1 CD247 JUN ZSWIM1 NUP50 HUWE1 KDM7A ACO1 ZKSCAN7 ZNF250 SLC25A21 TSG101 TRIR SLC25A53 USP18 CDC14A
PRKCI TRMT10B DNMT3B RNF213 RCAN2 MCF2 SLC12A2 EPS8 PRP4K CLDN9 HAP1 SYPL2 INA RERG SAP30BP SIRT3 CCT4 TPM4 CAMTA1 CCT5 PLCB2 HECTD2 COIL MKRN1 VEZT
SPINK5 RBM33 CD86 KCTD9 ANAPC16 FOCAD TXNDC12 PBLD SH3BP1 DMAC2 CDK2AP1 GIT2 LYPD3 VSTM4 LMNB1 DEFB118 GPN3 RBM11 RASSF3 AP3D1 CTSO TEX14 DTL LPXN ARMCX3
C5AR1 SOX12 MLEC DNAJC3 HSD11B1L FRA10AC1 FCGR2B PCLAF TMTC4 PDE12 THAP2 FAM13B SEPTIN14 AP3B2 SIGLEC6 EIF4E CSRNP3 TBC1D12 IKZF4 MCOLN3 RP9 DSP BLOC1S2 BLOC1S6 CHIC1
KCNT2 MUC20 DNAAF8 CD33 SP1 PLA2G12A GLG1 WDR76 S100A7A CHN1 FLT4 NWD1 DACT1 MEGF10 CADPS2 MSL3 KCNN3 RPS6KA4 ASH1L SLU7 NCOR1 MS4A7 C1orf226 ODAM OSBPL11
DESI2 SLAMF7 ZHX1 PMP2 YAF2 SLC5A6 LRRC46 IFT22 AUNIP SDHC TTLL12 VPS29 TRIM14 ARL4D MRS2 RANBP6 DOCK11 DLL3 POFUT1 SH3BP5 SPCS3 MIR646HG IL24 TMIGD1 CEP164
JPT2 ASTN2 PGAP2 RCAN3 PCDH7 TMEM165 GCNT4 C16orf82 ZFAND4 CLEC6A DLD CCDC62 GUCY2F KCNT1 ZNF560 SMIM17 SLC16A1 CRYBG1 NCOA4 EXT2 COL14A1 ANKRD50 CLEC10A MBOAT7 TRIP6
RBM41 BECN1 AXL C9 ZYG11B RAB39B SYT5 GPC5 MTARC1 CDK6 PHGR1 SLC6A17 PM20D2 FGFBP3 SLC13A3 BTN2A2 DDTL ITGAL RPL15 ARID2 RAB27A WASHC4 ATAT1 MCTP2 CD276
VAMP4 CCSER1 IYD KITLG SDHD CCDC89 PSEN1 ZNF611 TEDC2 KCNJ2 PLEK REEP1 STC1 CFAP74 STK4 PER1 TENT5C ENDOD1 DCAF8 MED1 LRTOMT CCL4L2 ADAM18 STMN1 CD40LG
PLD5 HYCC2 FOXJ2 HLA-DQA2 ABCC12 TSHZ3 CCL4L1 GFRAL GAP43 AICDA ATG14 SGCD MED13 MS4A2 PAFAH2 ZNF142 SORD MAD1L1 NAIF1 SFXN2 ACRV1 RRAS2 RFX5 NEK7 MLLT3
RPS6KC1 EBF1 CDC20B MSANTD2 SLC22A23 HS3ST3B1 COL11A1 CEP250 KRT2 TADA2B PLD1 PAX3 SH3BP5L SLC17A8 EEIG2 FSTL5 KIF11 CANX ZC3H15 ERCC6 C16orf46 PRNP PAPOLB ATP6V1G2 PGPEP1
USP10 AAMP STAU2 SUPT16H TMTC2 TBR1 ZMPSTE24 SEPTIN6 ARHGEF33 MMACHC RFTN1 KRTAP24-1 RAB11FIP5 DMXL1 TMED5 GYPE POLK FBXW7 STXBP1 ACER2 SETBP1 DRD5 RSRC2 TRPV1 BCL6
RWDD4 RAB6C RASGRF1 MXD1 KCNMB2 JAG1 FAIM2 ELAPOR2 PABIR1 MTHFR OLFM4 CALR AQP11 MRE11 FOXF1 CEP85 SLC36A1 STAT1 TAP2 CT62 HAPLN3 SLC6A15 WDR47 TEK CFAP77
GNB5 COL4A3 IKBKE VPS35L BICD1 MIS18A FGD4 EPPIN-WFDC6 MOXD1 MORC4 NCAN ERBB4 LPP CD163 CDIPT GCSAM KDM4B RAB6D HOXA4 SLC60A1 RHBDD1 RPH3A TENM4 EXOC8 LRRC15
KIAA1217 TOP2B ENDOU ZDHHC21 ZDHHC2 RPS23 TRIM26
